Organism: Danio rerio
Source: Gene Ontology annotations
Aspect: biological process
Evidence codes: IGI genetic interaction; IMP mutant phenotype

Genes annotated directly (3):
- lhx2b (LIM homeobox 2b): acts upstream of or within, IGI with ZFIN:ZDB-MRPHLNO-120201-1, ZFIN:ZDB-MRPHLNO-120202-5 PMID:22180728
- arxa (aristaless related homeobox a): acts upstream of or within, IMP PMID:26337422
- lhx9 (LIM homeobox 9): acts upstream of or within, IGI with ZFIN:ZDB-MRPHLNO-120201-1, ZFIN:ZDB-MRPHLNO-120202-5 PMID:22180728

GO term: thalamus development
The process in which the thalamus changes over time, from its initial formation to its mature state.
Identifier: GO:0021794
Parent terms: is a animal gross anatomical part developmental process; part of diencephalon development
